Organism: Drosophila melanogaster
Source: Alliance of Genome Resources disease annotations
Evidence codes: IEA electronic annotation

Associated genes (1):
- DNaseII (Deoxyribonuclease II): implicated via orthology, IEA based on DNASE2 (Hsa)

Further genes annotated to more specific terms (2):
- mus312 (mutagen-sensitive 312)
- slx1 (nuclease slx1)

Disease: pancytopenia
An anemia that is characterized by a reduction in the number of red blood cells, white blood cells, and platelets.
Identifier: DOID:12450
Synonyms: pancytopenias
Parent terms: is a anemia; is a hematopoietic system disease
Child terms with annotated genes: Fanconi-like syndrome (2)
